regulation of fertilization
Gallus gallus, Gene Ontology annotations

Any process that modulates the rate, frequency or extent of fertilization. Fertilization is the union of gametes of opposite sexes during the process of sexual reproduction to form a zygote. It involves the fusion of the gametic nuclei (karyogamy) and cytoplasm (plasmogamy).

Identifier: GO:0080154
Parent terms: is a regulation of reproductive process
Regulates: regulates fertilization
Child terms with annotated genes: negative regulation of fertilization (4); positive regulation of fertilization (2)
Aspect: biological process
Evidence codes: IEA electronic annotation

Genes annotated directly (2):
- WEE2 (WEE2 oocyte meiosis inhibiting kinase): involved in, IEA
- PLCB1 (phospholipase C beta 1): involved in, IEA

Further genes annotated to more specific terms (6):
- CFAP69 (cilia and flagella associated protein 69)
- LHFPL2 (LHFPL tetraspan subfamily member 2)
- LOC423176 (astacin like metalloendopeptidase 1)
- MYH9 (myosin, heavy chain 9, non-muscle)
- ZP1 (zona pellucida glycoprotein 1)
- ZP2 (zona pellucida glycoprotein 2)
